GUCY2D (guanylate cyclase 2D, retinal)
Homo sapiens, KEA3, GTEx.coexp library

Content: genes co-expressed with the kinase across GTEx samples

Co-expressed genes (300):
LINC01350, ACTL7B, TEX53, PRSS54, C10orf62, PRSS58, ACSBG2, FAM209A, ASB17, LINC02400, CIMIP4, UBE2J2, LRRC9, CBY2, OAZ3, HEMGN, MIR3150BHG, ACRBP, LINC00635, LINC01478, SPEM1, CFAP97D1, LINC02860, SPATA31E1, TEKT5,
FNDC8, SRRM5, RSPH9, STPG4, PLCZ1, STPG3, TTLL2, TACC3, TEX36-AS1, HARBI1, ACTL9, TRIM42, TSPAN16, LINC01676, MIR3663HG, UBL4B, CCDC63, FAM209B, CNGA4, ISG20L2, IRAG1-AS1, ANKMY1, PITPNM2-AS1, NUP214, LRTM3,
ZNF683, HENMT1, BANF2, PLSCR2, LEMD1, VRK3, SPATA46, NT5DC4, UBE2U, IQCF6, FSCN3, ABHD16B, CCDC196, LINC00710, ZC2HC1B, PSENEN, ANKEF1, WDR64, SPMIP3, SAXO4, RNF19B, LINC01890, ROPN1L, LINC01760, LINC02112,
UBN1, JPT1, SLC22A16, SUN3, FAM170B-AS1, TEKTL1, CFAP44-AS1, DAB1-AS1, MBD3L1, ARRDC5, CCT8L2, CNBD2, KIF27, GARIN3, CSMD2-AS1, DUS2, CCDC179, CXorf65, RGSL1, LINC01696, GALNTL5, TEX26, ACTL7A, MED26, CRISP2,
LINC00616, ETV2, ACTL10, TEX22, ZNF646, IRGC, LINC02173, LINC01490, SPATA3, CXCL16, MIR3976HG, WBP2NL, TXNDC2, C12orf42, DRICH1, PEX5L-AS2, LINC02053, VCF1, CATSPER1, CCDC200, CEP295NL, TMEM270, C5orf52, SPMAP2, FAM229A,
GSG1, ZNF200, MIR670HG, SOFU1, UVRAG-DT, IQCF1, TRIML1, RAE1, IQCF3, TEX46, DNAJC5B, SAXO1, CST13P, PRRX2-AS1, TTC7A, TSKS, LOXHD1, CAPZA3, LINC02546, GARIN1A, C16orf78, DUSP18, C10orf120, NFIA-AS1, SPEM2,
NOXRED1, CFAP20DC, DNAH17, H3-5, TBATA, LINC01364, CIMIP2A, GARIN5B, FBXO24, LRRC18, LRRC72, C11orf42, FAM186A, GARIN1B, LINC01989, UBQLNL, LINC02314, MORN3, PCP2, FBXL13, ARMC12, CMTM1, SPMIP4, RPGRIP1, ZNRF4,
GK3, TEX55, LINC03156, LINC02466, SAMD15, SMPD2, SOX5-AS1, TSSK4, ARHGAP26-AS1, SPATA12, SPDYE1, FSCB, ZC3H11D, GTSF1L, PGK2, TTLL8, FBXO39, ZNF20, TLE4, CCNA1, LINC01333, SPPL2C, FOXP1-AS1, LELP1, ADAM29,
C8orf74, ACTRT2, FAM187B, ZMYND15, LINC00606, PRR30, LPGAT1-AS1, ATP6V1E2, RNF151, PHKG2, SPMIP11, LINC02480, TEX44, CSNK1G1, MAK, SPACDR, GARIN4, LINC00927, TEX35, AKAP3, EFCAB3, CSNK1G2-AS1, IQCF2, SLIT1-AS1, CPA5,
SLIT2-IT1, DNAJC4, C3orf22, C4orf51, BPIFA3, ODF1, LINC00901, TPPP2, CASC17, RSPH14, CFAP92, TEX36, IGSF11-AS1, FAM238A, CST8, ZNF487, CSNK1G2, UBQLN3, HSPA1L, PDCL2, PMFBP1, MTX1, LINC02874, CABS1, LINC01548,
CYLC2, CCIN, CMTM2, TESMIN, C16orf82, WDR53, IQCN, STK35, B3GALT4, SPATC1, TBC1D21, TEX48, DNAJB8, TNP1, MIR4307HG, SMIM23, LINC01884, CAGE1, MMEL1, SRRM2-AS1, LINC01492, LRRD1, HROB, FTMT, LARGE-AS1,
LINC02411, PROCA1, APH1B, LINC01440, RABIF, SIRPD, SLC26A8, LINC01533, CCDC185, GAPDHS, C6orf163, CSTL1, SMCP, PRM1, EXOSC4, CCDC70, PIPSL, SLC22A14, EFCAB8, LINC01227, JARID2-AS1, SPAM1, C20orf141, MOSPD3, GARIN2
